nucleobase-containing compound transport
Homo sapiens, miEAA, miRPathDB GO Biological process mature

microRNAs (20):
hsa-let-7b-5p, hsa-miR-1-3p, hsa-miR-15b-5p, hsa-miR-16-5p, hsa-miR-186-5p, hsa-miR-200a-3p, hsa-miR-222-3p, hsa-miR-26a-5p, hsa-miR-27b-3p, hsa-miR-4444, hsa-miR-4724-3p, hsa-miR-517a-3p, hsa-miR-517b-3p, hsa-miR-517c-3p, hsa-miR-5681a, hsa-miR-615-3p, hsa-miR-668-3p, hsa-miR-92a-3p, hsa-miR-92b-3p, hsa-miR-96-5p
